# adrenoleukodystrophy

Organism: Saccharomyces cerevisiae S288C
Source: Alliance of Genome Resources disease annotations
Evidence codes: IEA electronic annotation; IMP mutant phenotype; ISS sequence or structural similarity

A leukodystrophy that disrupts the breakdown of very-long-chain fatty acids resulting in progressive brain damage, failure of the adrenal glands and eventually death.

Associated genes (5):
- ELO1 (fatty acid elongase ELO1): implicated via orthology, IEA based on Elovl7 (Dme)
- ELO2 (fatty acid elongase ELO2): implicated via orthology, IEA based on Elovl7 (Dme)
- ELO3 (fatty acid elongase ELO3): implicated via orthology, IEA based on Elovl7 (Dme)
- PXA1 (ATP-binding cassette long-chain fatty acid transporter PXA1): implicated via orthology, IEA based on ABCD1 (Hsa); IEA based on ABCD1 (Hsa), Abcd1 (Dme), Abcd1 (Mmu), pmp-4 (Cel) | implicated, IMP PMID:8876235; ISS based on ABCD3 (Hsa) PMID:8876235; ISS based on ABCD1 (Hsa), ABCD2 (Hsa) PMID:21145416; 1 more
- PXA2 (ATP-binding cassette long-chain fatty acid transporter PXA2): implicated, IMP PMID:8876235; ISS based on ABCD1 (Hsa) PMID:8876235; ISS based on ABCD1 (Hsa), ABCD2 (Hsa) PMID:21145416; 1 more | implicated via orthology, IEA based on ABCD1 (Hsa); IEA based on ABCD1 (Hsa), Abcd1 (Dme), Abcd1 (Mmu), pmp-4 (Cel)

Further genes annotated to more specific terms (3):
- PEX9 (Pex9p)
- PEX5 (Pex5p)
- POX1 (acyl-CoA oxidase)

Identifier: DOID:10588
Synonyms: Addison disease and cerebral sclerosis; ALD; ALD (adrenoleukodystrophy); Bronze Schilder disease; diffuse sclerosis; Encephalitis periaxialis concentrica
Parent terms: is a X-linked recessive disease; is a leukodystrophy; is a Metabolic Brain Diseases, Inborn; is a X-Linked Intellectual Developmental Disorders; is a Adrenal Insufficiency; is a peroxisomal disease
Child terms with annotated genes: peroxisomal acyl-CoA oxidase deficiency (1); peroxisome biogenesis disorder 2B (2)
